# phosphatidylinositol-3,4,5-trisphosphate 3-phosphatase activity (GO:0016314)

Organism: Mus musculus
Source: miEAA, GO Annotations indirect mature

microRNAs (69):
- mmu-miR-338-3p
- mmu-miR-466f-5p
- mmu-miR-301a-3p
- mmu-miR-499-5p
- mmu-miR-3082-5p
- mmu-miR-466m-3p
- mmu-miR-466b-3p
- mmu-miR-144-3p
- mmu-miR-18a-5p
- mmu-miR-687
- mmu-miR-26b-5p
- mmu-miR-466c-3p
- mmu-miR-344d-3p
- mmu-miR-3473a
- mmu-miR-494-3p
- mmu-miR-466p-3p
- mmu-miR-669m-5p
- mmu-miR-486a-5p
- mmu-miR-696
- mmu-miR-181a-5p
- mmu-miR-3962
- mmu-miR-217-5p
- mmu-miR-466o-3p
- mmu-miR-17-5p
- mmu-miR-5135
- mmu-miR-139-5p
- mmu-miR-466d-3p
- mmu-miR-130a-3p
- mmu-miR-665-3p
- mmu-miR-466i-3p
- mmu-miR-19b-3p
- mmu-miR-19a-3p
- mmu-miR-374b-5p
- mmu-miR-410-3p
- mmu-miR-26a-5p
- mmu-miR-301b-3p
- mmu-miR-467g
- mmu-miR-20a-5p
- mmu-miR-466e-3p
- mmu-miR-721
- mmu-miR-362-3p
- mmu-miR-205-5p
- mmu-miR-466m-5p
- mmu-miR-329-3p
- mmu-miR-130b-3p
- mmu-miR-1b-5p
- mmu-miR-709
- mmu-miR-466a-3p
- mmu-miR-467f
- mmu-miR-673-3p
- mmu-miR-214-3p
- mmu-miR-466f-3p
- mmu-miR-335-3p
- mmu-miR-369-3p
- mmu-miR-23a-5p
- mmu-miR-21a-5p
- mmu-miR-344e-3p
- mmu-miR-148a-3p
- mmu-miR-706
- mmu-miR-365-3p
- mmu-miR-466j
- mmu-miR-297b-3p
- mmu-miR-216a-5p
- mmu-miR-3075-5p
- mmu-miR-568
- mmu-miR-152-3p
- mmu-miR-466h-5p
- mmu-miR-466q
- mmu-miR-669f-3p
